microRNA set: UGGUGGC
Species: Mus musculus
Database: miEAA, miRBase Seed family mature

microRNAs (1):
mmu-miR-546
